Organism: Candida albicans SC5314
Source: Gene Ontology annotations
Aspect: molecular function
Evidence codes: IBA biological aspect of ancestor

Genes annotated directly: enables, IBA (4):
- CAALFM_C114190CA (type 1 protein phosphatase-activating protein)
- CAALFM_C114350WA (type 1 protein phosphatase-activating protein YPI1)
- GAC1
- GAC2

GO term: protein phosphatase 1 binding
Binding to a protein phosphatase 1.
Identifier: GO:0008157
Parent terms: is a protein phosphatase binding
